Relations of Homo sapiens OVCA2 in MSigDB transcription factor motif sets, through Pathway Commons

OVCA2 has its expression controlled by ELK1.